GO0033539 fatty acid beta oxidation using acyl coa dehydrogenase
Homo sapiens, miEAA, miRWalk GO mature

microRNAs (9):
- hsa-miR-1-3p
- hsa-miR-124-3p
- hsa-miR-128-3p
- hsa-miR-26b-5p
- hsa-miR-31-3p
- hsa-miR-484
- hsa-miR-615-3p
- hsa-miR-92a-3p
- hsa-miR-98-5p
